# ZSCAN12 (zinc finger and SCAN domain containing 12)

Organism: Homo sapiens
Source: ChEA3 tissue library, brain
Content: genes co-expressed with the factor in samples of this tissue

Co-expressed genes (300):
TFAMP2, RP11-87N3.6, ATP5PBP5, RP11-564P9.1, CST8, RP11-355B11.1, RP11-122C5.2, AC083822.2, GLULP6, C11orf40, AL357140.1, APELA, PATE4, RP11-462B18.3, ARAFP2, WDHD1, TRIM60P16, RP11-335L23.2, RP11-445P19.2, RP11-216M21.8, RP11-424E7.6, GS1-388B5.2, RP11-104D21.1, CH17-78J1.1, THRAP3,
RP3-509I19.6, NDUFB8P2, METTL3, NREP, SEPTIN2P1, OSBPL9P2, CSNK1A1, RDH16, HMGB1P30, DDX43P1, GPR31, DPYSL2, RP11-292K15.2, NUDT19, RAD54B, ANKRD20A19P, ARID2, RP11-167N4.5, RP11-23J9.7, MTF2, FAM117B, CHRNA7, ZNF286A, TUBA1A, SUPT16H,
RP4-682E18.1, RPL36P16, N4BP2, GADL1, LCLAT1, RP11-686G8.1, ANKRD10, LIX1, ANKLE1, OR2A4, BAZ2B, TCF23, PPP1R2P10, PPP6R3, RP11-306K13.1, AKAP13, SF3B1, OR1L1, EIF4EBP2, ZNF543, RP11-111F5.2, CHD2, DDX5, CCL28, CKAP5,
ZNF812P, EIF2S3, RP3-407E4.3, NPAP1, AKR1B15, EYS, PHIP, LDHB, IQCB1, POTEC, ALPK1, DERL2, RP1-76C18.1, CHD7, RP11-428G5.7, ZKSCAN8P2, CSPG4P12, EFCAB3, HACD3, PLSCR5, ACSM2A, KNOP1P2, MPHOSPH9, LRP6, DUOX2,
TGFBR1, MAP1B, RP11-515E23.1, TMSB15A, RP11-690I21.1, RFX3, SERPINA10, MAPK1IP1L, TMEM33, MTND2P23, STAG3L3, MIER1, NIBAN3, SLC26A5, CDC5L, CTD-2089O24.2, TRAPPC2, PDE6A, SPATA6L, KRT18P17, WNK3, CBX5, ZNF519, F2RL3, PSMD11,
C1orf167, NTAN1P2, LSM12, REST, MTPAP, EPG5, TEX35, RP11-331H13.1, OR2A7, TUBB, FNBP1L, XRCC5, NUP107, CHD1, UBR2, RP11-736I10.2, RP11-606P2.1, BNIP3L, RP11-526A4.1, PIAS1, DLEU1, AL355480.3, AC008072.1, RP11-430H12.2, TSEN2,
TPTE2, IL18RAP, ADAM10, HRK, GTF2IP7, TIA1, DCLRE1C, EXOC3L2, PSMA4, NCMAP, LHFPL5, ZCCHC18, ARHGAP15, CTD-2554C21.2, SMARCAD1, MMS22L, RO60, ZNF562, ADAM29, ZDHHC15, SLC30A2, C4orf36, RP11-44F14.1, LRIG2, OLA1P3,
PKD1L2, MCM7, SRSF10, XRRA1, MYOM3, PAPOLA, COPB1, ZFP14, ASB4, TCF12, RBM28, TMEM236, AC004076.7, MEIS1, TP53BP1, AC115115.4, ST8SIA6, EPHA3, CPNE3, PRRG4, POGZ, UGT1A1, PTGR2, TECRL, ZNF292,
ADAT2, SARNP, RP11-203I2.2, HSD17B2, LINS1, ZFHX4, MYPN, DDX3X, LY9, PCDHA9, CEP128, ACSM2B, PDE6C, RBMX, GIPR, CLEC1A, ZNF93, PCMTD1, RP5-1000K24.2, TEFM, HIGD1AP16, EPPIN, SYNE2, AASS, ZIK1,
DHX15, ZNF124, IKZF3, PAICS, C4BPB, RP11-153M7.3, PPIP5K2, RPSAP13, TMEM41B, LDHAL6CP, SUMO2P8, PTBP2, HELB, FCAR, PMPCB, PSMC1P1, ZNF460, ZNF91, DELEC1, EIF4E, GS1-124K5.2, MFSD8, PLCH1, RASAL2, RP11-752P2.2,
SPDYE11, POLR3B, NECTIN4, EYA3, AC096775.2, SSR1, PSMB5, THOC2, ZNF101, IARS2P1, KCNA7, FGD4, LEMD1, RP11-244E17.1, PHF6, TNRC6B, ZNF160, GJA8, RP11-325E14.5, ORC3, HTN1, ZNF542P, GOLGA8S, LYL1, JARID2,
BRIP1, GALR1, RASEF, ETNK1, ZNF568, IQANK1, SLC22A25, GPN1, AC004824.1, AC004824.2, RP11-252A24.2, WHAMMP2, LDHAL6DP, TRPM7, ZNF85, LINC02898, NEDD1, BROX, AMD1P4, IL12RB1, CMTM1, SLX4IP, DCC, AC107081.1, INSL6
